# small popliteal lymph nodes

Organism: Mus musculus
Source: Mouse Genome Informatics, Mammalian Phenotype annotations of single-gene genotypes

reduced size of the lymph nodes which drain the legs

Genes whose perturbation gives this phenotype (1):
- Sell (selectin, lymphocyte): Sell<tm1Pest>/Sell<tm1Pest> PMID:8976188

Identifier: MP:0009636
Synonyms: decreased popliteal lymph node size; reduced popliteal lymph node size
Parent terms: is a abnormal popliteal lymph node morphology
